GO term: snRNA binding
Species: Saccharomyces cerevisiae S288C
Database: Gene Ontology annotations
Description: Binding to a small nuclear RNA (snRNA).
Identifier: GO:0017069
Synonyms: small nuclear RNA binding
Parent terms: is a RNA binding
Child terms with annotated genes: U6 snRNA binding (11); snRNA modification guide activity (1); U1 snRNA binding (7); U2 snRNA binding (10); U4 snRNA binding (6); U5 snRNA binding (5)
Aspect: molecular function
Evidence codes: IBA biological aspect of ancestor; IDA direct assay; IPI physical interaction; NAS non-traceable author statement

Genes annotated directly (6):
- SNR14 (ncRNA): enables, IPI with SNR6 (has input SNR6) PMID:2440583
- BRR1 (Brr1p): enables, IDA PMID:8861964
- SNR6 (ncRNA): enables, IPI with SNR14 (has input SNR14) PMID:2440583
- RIM4 (Rim4p): enables, IBA
- NOP58 (RNA-processing protein NOP58): enables, IDA PMID:9632712
- PRP24 (U6 snRNP complex subunit PRP24): enables, IPI with SNR6 (has input SNR6) PMID:16410014

Complexes and other annotated entities (1):
- Sm complex: enables, NAS PMID:10377396

Further genes annotated to more specific terms (21):
- LSM2 (Sm-like protein LSM2)
- SNU13 (RNA binding protein SNU13)
- PRP8 (U4/U6-U5 snRNP complex subunit PRP8)
- YJU2 (mRNA splicing protein YJU2)
- CWC2 (active spliceosome conformation promoter CWC2)
- PRP4 (U4/U6-U5 snRNP complex subunit PRP4)
- CUS2 (U2 snRNP complex subunit CUS2)
- LHP1 (tRNA maturation protein LHP1)
- SNU114 (U5 snRNP GTPase SNU114)
- LEA1 (U2 snRNP complex subunit LEA1)
- YHC1 (Yhc1p)
- LSM4 (U6 snRNA complex subunit LSM4)
- ECM2 (Pre-mRNA-splicing factor ECM2)
- CRM1 (exportin CRM1)
- MEX67 (Mex67p)
- MSL1 (U2 snRNP complex subunit MSL1)
- SNR81 (ncRNA)
- MUD1 (Mud1p)
- RSE1 (U2 snRNP complex subunit RSE1)
- SPT5 (transcription elongation factor SPT5)
- SNP1 (U1 snRNP complex subunit SNP1)
